Organism: Homo sapiens
Source: DSigDB
Evidence: PubChem bioassay activity

Targets (3):
- AR (androgen receptor): Potency 0.1369 uM; Potency 0.2113 uM; Potency 0.266 uM; Ratio Potency (uM) 0.419981 uM
- ESR1 (estrogen receptor 1): Potency 5.4483 uM; Potency 5.9557 uM; Potency 11.8832 uM; Ratio Potency (uM) 21.2929 uM
- CYP19A1 (cytochrome P450 family 19 subfamily A member 1): Potency 0.0273 uM; Potency 0.0531 uM; Potency 0.075 uM

Compound: formestane
